Malate-aspartate Shuttle
Homo sapiens, Enrichr library Reactome Pathways 2024

Set type: genes taking part in a curated pathway
Resource: https://reactome.org/download-data

Genes (9):
- GOT1 (glutamic-oxaloacetic transaminase 1)
- GOT2 (glutamic-oxaloacetic transaminase 2)
- MDH1 (malate dehydrogenase 1)
- MDH2 (malate dehydrogenase 2)
- SLC25A11 (solute carrier family 25 member 11)
- SLC25A12 (solute carrier family 25 member 12)
- SLC25A13 (solute carrier family 25 member 13)
- SLC25A18 (solute carrier family 25 member 18)
- SLC25A22 (solute carrier family 25 member 22)
